Organism: Mus musculus
Source: Alliance of Genome Resources disease annotations
Evidence codes: IEA electronic annotation

Associated genes (1):
- Dnhd1 (dynein heavy chain domain 1): implicated via orthology, IEA based on DNHD1 (Hsa)

Disease: spermatogenic failure 65
A spermatogenic failure characterized by male infertility due to asthenoteratozoospermia with severely reduced or absent progressive sperm motillity and multiple morphologic abnormalities of the flagella that has material basis in homozygous or compound heterozygous mutation in the DHND1 gene on chromosome 11p15.4.
Identifier: DOID:0112354
Synonyms: DNHD1-RELATED CONDITION; SPGF65
Parent terms: is a autosomal recessive disease; is a spermatogenic failure
